Organism: Homo sapiens
Source: miEAA, miRWalk GO mature

microRNAs (5):
hsa-miR-1-3p, hsa-miR-1260b, hsa-miR-92a-3p, hsa-miR-132-3p, hsa-miR-421

microRNA set: GO0072643 interferon gamma secretion
